Organism: Homo sapiens
Source: Harmonizome dataset GO Biological Process Annotations 2015
Set type: biological process

Genes (12):
- SRF (serum response factor)
- ERCC2 (ERCC excision repair 2, TFIIH core complex helicase subunit)
- MEOX1 (mesenchyme homeobox 1)
- CDK6 (cyclin dependent kinase 6)
- XRCC5 (X-ray repair cross complementing 5)
- TAL1 (TAL bHLH transcription factor 1, erythroid differentiation factor)
- CHD2 (chromodomain helicase DNA binding protein 2)
- BATF (basic leucine zipper ATF-like transcription factor)
- ACE (angiotensin I converting enzyme)
- SFRP1 (secreted frizzled related protein 1)
- SP7 (Sp7 transcription factor)
- HOXB4 (homeobox B4)

Gene set: hematopoietic stem cell differentiation
The process in which a relatively unspecialized cell acquires specialized features of a hematopoietic stem cell. A stem cell is a cell that retains the ability to divide and proliferate throughout life to provide progenitor cells that can differentiate into specialized cells. (Gene Ontology, GO_0060218)
Link: http://amigo.geneontology.org/amigo/term/GO:0060218
